eukaryotic initiation factor 4E binding (GO:0008190)
Mus musculus, miEAA, GO Annotations indirect mature

microRNAs (36):
mmu-let-7b-5p, mmu-miR-103-3p, mmu-miR-106a-5p, mmu-miR-106b-5p, mmu-miR-107-3p, mmu-miR-125b-2-3p, mmu-miR-149-5p, mmu-miR-15a-5p, mmu-miR-15b-5p, mmu-miR-16-5p, mmu-miR-17-5p, mmu-miR-1894-5p, mmu-miR-1906, mmu-miR-1907, mmu-miR-195a-5p, mmu-miR-20a-5p, mmu-miR-20b-5p, mmu-miR-224-5p, mmu-miR-3065-5p, mmu-miR-322-5p, mmu-miR-329-3p, mmu-miR-344d-3p, mmu-miR-344e-3p, mmu-miR-3473c, mmu-miR-3473d,
mmu-miR-350-3p, mmu-miR-362-3p, mmu-miR-410-3p, mmu-miR-412-5p, mmu-miR-466f-3p, mmu-miR-466i-3p, mmu-miR-497a-5p, mmu-miR-532-3p, mmu-miR-674-5p, mmu-miR-692, mmu-miR-93-5p
